Organism: Rattus norvegicus
Source: miEAA, GO Annotations indirect mature

microRNAs (4):
rno-miR-124-3p, rno-miR-206-3p, rno-miR-29b-3p, rno-miR-433-3p

microRNA set: positive regulation of signaling receptor activity (GO:2000273)
